Organism: Homo sapiens
Source: Rat Genome Database disease ontology annotations
Evidence codes: IAGP association of genotype and phenotype

Genes annotated directly (1):
- JAGN1 (jagunal vesicle mediated transporter 1): IAGP from ClinVar; IAGP from OMIM; IAGP from ClinVar PMID:17576681; 5 more

Disease: severe congenital neutropenia 6
A severe congenital neutropenia that has material basis in homozygous or compound heterozygous mutation in the JAGN1 gene on chromosome 3p25.3.
Identifier: DOID:0112134
Synonyms: autosomal recessive severe congenital neutropenia due to JAGN1 deficiency; SCN6; severe congenital neutropenia 6, autosomal recessive
Parent terms: is a severe congenital neutropenia; is a autosomal recessive disease
